Gene set: BIOCARTA_STATHMIN_PATHWAY
Species: Mus musculus
Database: MSigDB 2026.2.Mm, BioCarta pathways
Description: Stathmin and breast cancer resistance to antimicrotubule agents. Stathmin is a ubiquitous, cytosolic 19-kDa protein, which is phosphorylated on up to four sites in response to many regulatory signals within cells. Its molecular characterization indicates a functional organization including an N-terminal regulatory domain that bears the phosphorylation sites, linked to a putative alpha-helical binding domain predicted to participate in coiled-coil, protein-protein interactions. In addtion to the protein kinases that phospjhorylate Stathmin such as CaMK, MAPK, p34cdc2, PKA, a few other proteins have been suggested to interact with stathmin in vivo. One of them was identified as BiP, a member of the hsp70 heat-shock protein family. Another is a previously unidentified, putative serine/threonine kinase, KIS, which might be regulated by stathmin or, more likely, be part of the kinases controlling its phosphorylation state. Finally, two proteins, CC1 and CC2, predicted to form alpha-helices participating in coiled-coil interacting structures. It has been also suggest that the action of antimicrotubule drugs can be affected by stathmin in at least two ways: (a) altered drug binding; and (b) growth arrest at the G2 to M boundary. Mutant p53 breast cancers exhibiting high levels of stathmin may be resistant to antimicrotubule agents.

Members (19):
- Camk4 (calcium/calmodulin-dependent protein kinase IV)
- Ccnb1 (cyclin B1)
- Cd2 (CD2 antigen)
- Cd247 (CD247 antigen)
- Cd3d (CD3 antigen, delta polypeptide)
- Cd3e (CD3 antigen, epsilon polypeptide)
- Cd3g (CD3 antigen, gamma polypeptide)
- Cdk1 (cyclin dependent kinase 1)
- Hspa5 (heat shock protein family A (Hsp70) member 5)
- Mapk13 (mitogen-activated protein kinase 13)
- Prkacb (protein kinase, cAMP dependent, catalytic, beta)
- Prkar1a (protein kinase, cAMP dependent regulatory, type I, alpha)
- Prkar1b (protein kinase, cAMP dependent regulatory, type I beta)
- Prkar2a (protein kinase, cAMP dependent regulatory, type II alpha)
- Prkar2b (protein kinase, cAMP dependent regulatory, type II beta)
- Rb1cc1 (RB1-inducible coiled-coil 1)
- Stmn1 (stathmin 1)
- Tsg101 (tumor susceptibility gene 101)
- Uhmk1 (U2AF homology motif (UHM) kinase 1)
